Organism: Mus musculus
Source: miEAA, miRWalk GO mature

microRNAs (1):
mmu-let-7b-5p

microRNA set: GO0008514 organic anion transmembrane transporter activity
